ATPase activity, coupled to transmembrane movement of ions, phosphorylative mechanism (GO:0015662)
Saccharomyces cerevisiae, YeastEnrichr library GO Molecular Function 2018

Set type: genes annotated to a Gene Ontology molecular function

Genes (15):
CCC2, VMA6, PMR1, PMA2, PCA1, VMA5, PMC1, DNF1, ENA2, NEO1, PMA1, ENA5, ENA1, SPF1, YPK9
